GO term: pantoate-beta-alanine ligase activity
Species: Dictyostelium discoideum
Database: Gene Ontology annotations
Description: Catalysis of the reaction: ATP + (R)-pantoate + beta-alanine = AMP + diphosphate + (R)-pantothenate.
Identifier: GO:0004592
Parent terms: is a acid-amino acid ligase activity
Aspect: molecular function
Evidence codes: IBA biological aspect of ancestor; IEA electronic annotation; ISS sequence or structural similarity

Genes annotated directly (1):
- panC (pantoate-beta-alanine ligase): enables, IEA; ISS; IBA
